microRNA set: Protein processing in endoplasmic reticulum (part 1 of 2)
Species: Homo sapiens
Database: miEAA, KEGG mature

microRNAs (1810):
hsa-let-7a-2-3p, hsa-let-7a-3p, hsa-let-7a-5p, hsa-let-7b-3p, hsa-let-7b-5p, hsa-let-7c-3p, hsa-let-7c-5p, hsa-let-7d-5p, hsa-let-7e-5p, hsa-let-7f-1-3p, hsa-let-7f-5p, hsa-let-7g-3p, hsa-let-7g-5p, hsa-let-7i-5p, hsa-miR-1-3p, hsa-miR-1-5p, hsa-miR-100-3p, hsa-miR-100-5p, hsa-miR-101-3p, hsa-miR-101-5p, hsa-miR-103a-2-5p, hsa-miR-103a-3p, hsa-miR-105-5p, hsa-miR-106a-3p, hsa-miR-106a-5p,
hsa-miR-106b-3p, hsa-miR-106b-5p, hsa-miR-107, hsa-miR-10a-3p, hsa-miR-10a-5p, hsa-miR-10b-3p, hsa-miR-10b-5p, hsa-miR-1178-3p, hsa-miR-1178-5p, hsa-miR-1180-5p, hsa-miR-1182, hsa-miR-1183, hsa-miR-1184, hsa-miR-1185-1-3p, hsa-miR-1185-2-3p, hsa-miR-1185-5p, hsa-miR-1193, hsa-miR-1197, hsa-miR-1199-3p, hsa-miR-1199-5p, hsa-miR-1200, hsa-miR-1202, hsa-miR-1205, hsa-miR-1207-3p, hsa-miR-1207-5p,
hsa-miR-1208, hsa-miR-122-5p, hsa-miR-1224-3p, hsa-miR-1225-3p, hsa-miR-1226-3p, hsa-miR-1227-3p, hsa-miR-1228-3p, hsa-miR-1228-5p, hsa-miR-1229-3p, hsa-miR-1229-5p, hsa-miR-122b-3p, hsa-miR-122b-5p, hsa-miR-1231, hsa-miR-1233-3p, hsa-miR-1233-5p, hsa-miR-1234-3p, hsa-miR-1236-3p, hsa-miR-1237-3p, hsa-miR-1237-5p, hsa-miR-1238-3p, hsa-miR-1238-5p, hsa-miR-124-3p, hsa-miR-1244, hsa-miR-1245a, hsa-miR-1245b-3p,
hsa-miR-1245b-5p, hsa-miR-1247-3p, hsa-miR-1249-5p, hsa-miR-1250-3p, hsa-miR-1251-3p, hsa-miR-1251-5p, hsa-miR-1252-3p, hsa-miR-1252-5p, hsa-miR-1253, hsa-miR-1255a, hsa-miR-1255b-2-3p, hsa-miR-1255b-5p, hsa-miR-1256, hsa-miR-1257, hsa-miR-125a-3p, hsa-miR-125a-5p, hsa-miR-125b-1-3p, hsa-miR-125b-2-3p, hsa-miR-125b-5p, hsa-miR-126-3p, hsa-miR-126-5p, hsa-miR-1260a, hsa-miR-1260b, hsa-miR-1264, hsa-miR-1265,
hsa-miR-1266-5p, hsa-miR-1267, hsa-miR-1268a, hsa-miR-1268b, hsa-miR-127-3p, hsa-miR-127-5p, hsa-miR-1270, hsa-miR-1271-3p, hsa-miR-1271-5p, hsa-miR-1272, hsa-miR-1273c, hsa-miR-1273h-3p, hsa-miR-1273h-5p, hsa-miR-1275, hsa-miR-1276, hsa-miR-1277-5p, hsa-miR-1278, hsa-miR-128-1-5p, hsa-miR-128-2-5p, hsa-miR-128-3p, hsa-miR-1281, hsa-miR-1283, hsa-miR-1284, hsa-miR-1285-3p, hsa-miR-1285-5p,
hsa-miR-1287-5p, hsa-miR-1288-5p, hsa-miR-1289, hsa-miR-129-5p, hsa-miR-1290, hsa-miR-1291, hsa-miR-1292-3p, hsa-miR-1292-5p, hsa-miR-1293, hsa-miR-1294, hsa-miR-1295b-3p, hsa-miR-1295b-5p, hsa-miR-1296-3p, hsa-miR-1296-5p, hsa-miR-1297, hsa-miR-1298-3p, hsa-miR-1299, hsa-miR-1301-3p, hsa-miR-1301-5p, hsa-miR-1302, hsa-miR-1303, hsa-miR-1304-3p, hsa-miR-1304-5p, hsa-miR-1305, hsa-miR-1306-3p,
hsa-miR-1306-5p, hsa-miR-1307-3p, hsa-miR-1307-5p, hsa-miR-130a-3p, hsa-miR-130a-5p, hsa-miR-130b-3p, hsa-miR-130b-5p, hsa-miR-132-3p, hsa-miR-132-5p, hsa-miR-1321, hsa-miR-1323, hsa-miR-1324, hsa-miR-133a-3p, hsa-miR-1343-3p, hsa-miR-1343-5p, hsa-miR-135a-3p, hsa-miR-135a-5p, hsa-miR-135b-3p, hsa-miR-136-3p, hsa-miR-136-5p, hsa-miR-137-3p, hsa-miR-138-5p, hsa-miR-139-3p, hsa-miR-139-5p, hsa-miR-140-3p,
hsa-miR-140-5p, hsa-miR-141-3p, hsa-miR-141-5p, hsa-miR-142-3p, hsa-miR-142-5p, hsa-miR-143-3p, hsa-miR-143-5p, hsa-miR-144-3p, hsa-miR-145-3p, hsa-miR-145-5p, hsa-miR-1468-3p, hsa-miR-1468-5p, hsa-miR-146a-3p, hsa-miR-146a-5p, hsa-miR-146b-3p, hsa-miR-146b-5p, hsa-miR-1470, hsa-miR-148a-3p, hsa-miR-148a-5p, hsa-miR-148b-3p, hsa-miR-148b-5p, hsa-miR-149-3p, hsa-miR-149-5p, hsa-miR-150-5p, hsa-miR-151a-5p,
hsa-miR-151b, hsa-miR-152-3p, hsa-miR-153-3p, hsa-miR-153-5p, hsa-miR-154-5p, hsa-miR-155-3p, hsa-miR-155-5p, hsa-miR-15a-3p, hsa-miR-15a-5p, hsa-miR-15b-5p, hsa-miR-16-1-3p, hsa-miR-16-2-3p, hsa-miR-16-5p, hsa-miR-17-3p, hsa-miR-17-5p, hsa-miR-181a-2-3p, hsa-miR-181a-5p, hsa-miR-181b-2-3p, hsa-miR-181b-3p, hsa-miR-181b-5p, hsa-miR-181c-5p, hsa-miR-181d-5p, hsa-miR-182-5p, hsa-miR-1827, hsa-miR-183-5p,
hsa-miR-184, hsa-miR-185-3p, hsa-miR-185-5p, hsa-miR-186-3p, hsa-miR-186-5p, hsa-miR-187-5p, hsa-miR-188-3p, hsa-miR-188-5p, hsa-miR-18a-3p, hsa-miR-18a-5p, hsa-miR-18b-5p, hsa-miR-1908-5p, hsa-miR-1909-3p, hsa-miR-1909-5p, hsa-miR-190a-3p, hsa-miR-190b-5p, hsa-miR-191-5p, hsa-miR-1910-3p, hsa-miR-1910-5p, hsa-miR-1912-3p, hsa-miR-1913, hsa-miR-1914-3p, hsa-miR-1914-5p, hsa-miR-1915-3p, hsa-miR-192-3p,
hsa-miR-192-5p, hsa-miR-193a-3p, hsa-miR-193b-3p, hsa-miR-193b-5p, hsa-miR-194-3p, hsa-miR-194-5p, hsa-miR-195-3p, hsa-miR-195-5p, hsa-miR-196a-3p, hsa-miR-196a-5p, hsa-miR-196b-3p, hsa-miR-196b-5p, hsa-miR-197-3p, hsa-miR-197-5p, hsa-miR-1972, hsa-miR-1976, hsa-miR-198, hsa-miR-199a-3p, hsa-miR-199a-5p, hsa-miR-19a-3p, hsa-miR-19a-5p, hsa-miR-19b-1-5p, hsa-miR-19b-2-5p, hsa-miR-19b-3p, hsa-miR-200a-3p,
hsa-miR-200b-3p, hsa-miR-200c-3p, hsa-miR-200c-5p, hsa-miR-202-3p, hsa-miR-202-5p, hsa-miR-203a-3p, hsa-miR-203a-5p, hsa-miR-203b-3p, hsa-miR-203b-5p, hsa-miR-204-3p, hsa-miR-204-5p, hsa-miR-205-3p, hsa-miR-205-5p, hsa-miR-2052, hsa-miR-2053, hsa-miR-2054, hsa-miR-206, hsa-miR-208a-3p, hsa-miR-208a-5p, hsa-miR-208b-3p, hsa-miR-208b-5p, hsa-miR-20a-3p, hsa-miR-20a-5p, hsa-miR-20b-3p, hsa-miR-20b-5p,
hsa-miR-21-3p, hsa-miR-21-5p, hsa-miR-210-3p, hsa-miR-211-5p, hsa-miR-2110, hsa-miR-2115-3p, hsa-miR-2116-3p, hsa-miR-2116-5p, hsa-miR-2117, hsa-miR-212-3p, hsa-miR-212-5p, hsa-miR-214-3p, hsa-miR-214-5p, hsa-miR-215-3p, hsa-miR-215-5p, hsa-miR-216a-3p, hsa-miR-216a-5p, hsa-miR-216b-3p, hsa-miR-216b-5p, hsa-miR-217-5p, hsa-miR-218-2-3p, hsa-miR-218-5p, hsa-miR-219a-1-3p, hsa-miR-219a-2-3p, hsa-miR-219b-3p,
hsa-miR-219b-5p, hsa-miR-22-3p, hsa-miR-22-5p, hsa-miR-221-3p, hsa-miR-221-5p, hsa-miR-222-3p, hsa-miR-222-5p, hsa-miR-223-3p, hsa-miR-223-5p, hsa-miR-224-3p, hsa-miR-224-5p, hsa-miR-2276-5p, hsa-miR-2278, hsa-miR-2355-3p, hsa-miR-2355-5p, hsa-miR-2392, hsa-miR-23a-3p, hsa-miR-23a-5p, hsa-miR-23b-3p, hsa-miR-23b-5p, hsa-miR-23c, hsa-miR-24-2-5p, hsa-miR-24-3p, hsa-miR-2467-3p, hsa-miR-25-3p,
hsa-miR-25-5p, hsa-miR-2681-5p, hsa-miR-2682-3p, hsa-miR-2682-5p, hsa-miR-26a-1-3p, hsa-miR-26a-2-3p, hsa-miR-26a-5p, hsa-miR-26b-5p, hsa-miR-27a-3p, hsa-miR-27b-3p, hsa-miR-27b-5p, hsa-miR-28-3p, hsa-miR-28-5p, hsa-miR-2909, hsa-miR-296-3p, hsa-miR-298, hsa-miR-299-3p, hsa-miR-299-5p, hsa-miR-29a-3p, hsa-miR-29a-5p, hsa-miR-29b-2-5p, hsa-miR-29b-3p, hsa-miR-29c-3p, hsa-miR-300, hsa-miR-301a-3p,
hsa-miR-301a-5p, hsa-miR-301b-3p, hsa-miR-301b-5p, hsa-miR-302a-3p, hsa-miR-302b-3p, hsa-miR-302b-5p, hsa-miR-302c-3p, hsa-miR-302c-5p, hsa-miR-302d-3p, hsa-miR-302d-5p, hsa-miR-302e, hsa-miR-302f, hsa-miR-3064-3p, hsa-miR-3065-3p, hsa-miR-3065-5p, hsa-miR-3074-3p, hsa-miR-3074-5p, hsa-miR-30a-3p, hsa-miR-30a-5p, hsa-miR-30b-3p, hsa-miR-30b-5p, hsa-miR-30c-1-3p, hsa-miR-30c-2-3p, hsa-miR-30c-5p, hsa-miR-30d-3p,
hsa-miR-30d-5p, hsa-miR-30e-3p, hsa-miR-30e-5p, hsa-miR-31-3p, hsa-miR-31-5p, hsa-miR-3115, hsa-miR-3116, hsa-miR-3117-5p, hsa-miR-3120-3p, hsa-miR-3120-5p, hsa-miR-3121-3p, hsa-miR-3121-5p, hsa-miR-3122, hsa-miR-3123, hsa-miR-3124-3p, hsa-miR-3125, hsa-miR-3126-3p, hsa-miR-3126-5p, hsa-miR-3127-3p, hsa-miR-3128, hsa-miR-3130-5p, hsa-miR-3132, hsa-miR-3133, hsa-miR-3134, hsa-miR-3135a,
hsa-miR-3135b, hsa-miR-3136-5p, hsa-miR-3137, hsa-miR-3140-3p, hsa-miR-3141, hsa-miR-3142, hsa-miR-3143, hsa-miR-3144-3p, hsa-miR-3144-5p, hsa-miR-3145-3p, hsa-miR-3145-5p, hsa-miR-3148, hsa-miR-3149, hsa-miR-3150a-3p, hsa-miR-3152-3p, hsa-miR-3152-5p, hsa-miR-3153, hsa-miR-3154, hsa-miR-3155a, hsa-miR-3155b, hsa-miR-3156-3p, hsa-miR-3156-5p, hsa-miR-3157-5p, hsa-miR-3158-3p, hsa-miR-3158-5p,
hsa-miR-3160-3p, hsa-miR-3160-5p, hsa-miR-3161, hsa-miR-3162-3p, hsa-miR-3163, hsa-miR-3165, hsa-miR-3166, hsa-miR-3167, hsa-miR-3168, hsa-miR-3170, hsa-miR-3173-3p, hsa-miR-3173-5p, hsa-miR-3174, hsa-miR-3175, hsa-miR-3177-3p, hsa-miR-3178, hsa-miR-3179, hsa-miR-3180-5p, hsa-miR-3183, hsa-miR-3184-5p, hsa-miR-3185, hsa-miR-3187-3p, hsa-miR-3187-5p, hsa-miR-3188, hsa-miR-3190-3p,
hsa-miR-3190-5p, hsa-miR-3191-3p, hsa-miR-3192-5p, hsa-miR-3193, hsa-miR-3194-3p, hsa-miR-3198, hsa-miR-3199, hsa-miR-32-3p, hsa-miR-32-5p, hsa-miR-3202, hsa-miR-320a-3p, hsa-miR-320b, hsa-miR-320c, hsa-miR-320d, hsa-miR-320e, hsa-miR-323a-3p, hsa-miR-323b-3p, hsa-miR-324-3p, hsa-miR-324-5p, hsa-miR-326, hsa-miR-328-3p, hsa-miR-329-3p, hsa-miR-329-5p, hsa-miR-330-5p, hsa-miR-331-3p,
hsa-miR-335-3p, hsa-miR-335-5p, hsa-miR-338-3p, hsa-miR-338-5p, hsa-miR-339-5p, hsa-miR-33a-3p, hsa-miR-33a-5p, hsa-miR-33b-3p, hsa-miR-33b-5p, hsa-miR-340-5p, hsa-miR-342-3p, hsa-miR-342-5p, hsa-miR-345-3p, hsa-miR-345-5p, hsa-miR-346, hsa-miR-34a-3p, hsa-miR-34a-5p, hsa-miR-34b-3p, hsa-miR-34b-5p, hsa-miR-34c-5p, hsa-miR-3529-3p, hsa-miR-3529-5p, hsa-miR-3605-5p, hsa-miR-3606-3p, hsa-miR-3606-5p,
hsa-miR-3609, hsa-miR-361-3p, hsa-miR-361-5p, hsa-miR-3611, hsa-miR-3612, hsa-miR-3613-3p, hsa-miR-3614-3p, hsa-miR-3614-5p, hsa-miR-3616-3p, hsa-miR-3616-5p, hsa-miR-3617-5p, hsa-miR-3619-5p, hsa-miR-362-3p, hsa-miR-362-5p, hsa-miR-3622a-3p, hsa-miR-3622b-3p, hsa-miR-3622b-5p, hsa-miR-363-3p, hsa-miR-363-5p, hsa-miR-3646, hsa-miR-3650, hsa-miR-3652, hsa-miR-3657, hsa-miR-3658, hsa-miR-365a-3p,
hsa-miR-365a-5p, hsa-miR-365b-3p, hsa-miR-365b-5p, hsa-miR-3660, hsa-miR-3662, hsa-miR-3663-3p, hsa-miR-3663-5p, hsa-miR-3664-3p, hsa-miR-3664-5p, hsa-miR-3665, hsa-miR-3666, hsa-miR-3667-3p, hsa-miR-3667-5p, hsa-miR-3668, hsa-miR-367-3p, hsa-miR-367-5p, hsa-miR-3670, hsa-miR-3671, hsa-miR-3672, hsa-miR-3674, hsa-miR-3675-3p, hsa-miR-3675-5p, hsa-miR-3678-3p, hsa-miR-3679-3p, hsa-miR-3679-5p,
hsa-miR-3680-3p, hsa-miR-3681-3p, hsa-miR-3688-3p, hsa-miR-3688-5p, hsa-miR-3689a-3p, hsa-miR-3689b-3p, hsa-miR-3689c, hsa-miR-3689d, hsa-miR-369-3p, hsa-miR-3690, hsa-miR-3691-3p, hsa-miR-3692-3p, hsa-miR-3692-5p, hsa-miR-370-3p, hsa-miR-370-5p, hsa-miR-3714, hsa-miR-371a-3p, hsa-miR-371a-5p, hsa-miR-371b-3p, hsa-miR-371b-5p, hsa-miR-372-3p, hsa-miR-372-5p, hsa-miR-373-3p, hsa-miR-373-5p, hsa-miR-374a-3p,
hsa-miR-374a-5p, hsa-miR-374b-3p, hsa-miR-374b-5p, hsa-miR-374c-5p, hsa-miR-375-3p, hsa-miR-376a-3p, hsa-miR-376a-5p, hsa-miR-376b-3p, hsa-miR-376b-5p, hsa-miR-376c-3p, hsa-miR-376c-5p, hsa-miR-377-3p, hsa-miR-377-5p, hsa-miR-378a-3p, hsa-miR-378a-5p, hsa-miR-378b, hsa-miR-378c, hsa-miR-378d, hsa-miR-378e, hsa-miR-378f, hsa-miR-378h, hsa-miR-378i, hsa-miR-378j, hsa-miR-379-3p, hsa-miR-379-5p,
hsa-miR-381-3p, hsa-miR-382-5p, hsa-miR-383-3p, hsa-miR-383-5p, hsa-miR-384, hsa-miR-3908, hsa-miR-3909, hsa-miR-3913-5p, hsa-miR-3915, hsa-miR-3916, hsa-miR-3919, hsa-miR-3921, hsa-miR-3922-5p, hsa-miR-3924, hsa-miR-3925-3p, hsa-miR-3926, hsa-miR-3927-3p, hsa-miR-3927-5p, hsa-miR-3928-3p, hsa-miR-3928-5p, hsa-miR-3929, hsa-miR-3934-3p, hsa-miR-3934-5p, hsa-miR-3935, hsa-miR-3937,
hsa-miR-3938, hsa-miR-3940-5p, hsa-miR-3941, hsa-miR-3943, hsa-miR-3945, hsa-miR-3972, hsa-miR-3973, hsa-miR-3974, hsa-miR-3976, hsa-miR-3977, hsa-miR-3978, hsa-miR-409-3p, hsa-miR-410-3p, hsa-miR-411-5p, hsa-miR-412-3p, hsa-miR-421, hsa-miR-422a, hsa-miR-423-3p, hsa-miR-423-5p, hsa-miR-424-3p, hsa-miR-424-5p, hsa-miR-425-3p, hsa-miR-425-5p, hsa-miR-4251, hsa-miR-4252,
hsa-miR-4253, hsa-miR-4254, hsa-miR-4255, hsa-miR-4257, hsa-miR-4259, hsa-miR-4260, hsa-miR-4261, hsa-miR-4262, hsa-miR-4263, hsa-miR-4265, hsa-miR-4267, hsa-miR-4270, hsa-miR-4271, hsa-miR-4272, hsa-miR-4273, hsa-miR-4274, hsa-miR-4277, hsa-miR-4278, hsa-miR-4279, hsa-miR-4280, hsa-miR-4282, hsa-miR-4283, hsa-miR-4284, hsa-miR-4286, hsa-miR-4287,
hsa-miR-4288, hsa-miR-4289, hsa-miR-429, hsa-miR-4292, hsa-miR-4293, hsa-miR-4294, hsa-miR-4295, hsa-miR-4296, hsa-miR-4298, hsa-miR-4299, hsa-miR-4300, hsa-miR-4301, hsa-miR-4302, hsa-miR-4303, hsa-miR-4306, hsa-miR-4307, hsa-miR-4308, hsa-miR-4309, hsa-miR-431-5p, hsa-miR-4310, hsa-miR-4311, hsa-miR-4312, hsa-miR-4314, hsa-miR-4315, hsa-miR-4316,
hsa-miR-4317, hsa-miR-4318, hsa-miR-4319, hsa-miR-432-5p, hsa-miR-4320, hsa-miR-4322, hsa-miR-4324, hsa-miR-4325, hsa-miR-4327, hsa-miR-4328, hsa-miR-4329, hsa-miR-433-3p, hsa-miR-433-5p, hsa-miR-4330, hsa-miR-4418, hsa-miR-4420, hsa-miR-4421, hsa-miR-4422, hsa-miR-4423-5p, hsa-miR-4424, hsa-miR-4425, hsa-miR-4426, hsa-miR-4427, hsa-miR-4428, hsa-miR-4429,
hsa-miR-4430, hsa-miR-4432, hsa-miR-4433a-3p, hsa-miR-4433a-5p, hsa-miR-4433b-3p, hsa-miR-4433b-5p, hsa-miR-4434, hsa-miR-4435, hsa-miR-4436a, hsa-miR-4436b-3p, hsa-miR-4436b-5p, hsa-miR-4437, hsa-miR-4438, hsa-miR-4439, hsa-miR-4441, hsa-miR-4442, hsa-miR-4445-3p, hsa-miR-4446-3p, hsa-miR-4446-5p, hsa-miR-4447, hsa-miR-4450, hsa-miR-4451, hsa-miR-4453, hsa-miR-4455, hsa-miR-4456,
hsa-miR-4458, hsa-miR-4460, hsa-miR-4462, hsa-miR-4464, hsa-miR-4465, hsa-miR-4466, hsa-miR-4468, hsa-miR-4469, hsa-miR-4471, hsa-miR-4472, hsa-miR-4473, hsa-miR-4474-3p, hsa-miR-4476, hsa-miR-4478, hsa-miR-448, hsa-miR-4480, hsa-miR-4481, hsa-miR-4482-3p, hsa-miR-4482-5p, hsa-miR-4483, hsa-miR-4487, hsa-miR-4488, hsa-miR-4489, hsa-miR-4491, hsa-miR-4493,
hsa-miR-4495, hsa-miR-4496, hsa-miR-449a, hsa-miR-449b-3p, hsa-miR-449b-5p, hsa-miR-449c-3p, hsa-miR-449c-5p, hsa-miR-4500, hsa-miR-4502, hsa-miR-4503, hsa-miR-4505, hsa-miR-4506, hsa-miR-4507, hsa-miR-4509, hsa-miR-450a-1-3p, hsa-miR-450a-2-3p, hsa-miR-450b-5p, hsa-miR-4510, hsa-miR-4513, hsa-miR-4514, hsa-miR-4516, hsa-miR-4517, hsa-miR-4518, hsa-miR-4519, hsa-miR-451a,
hsa-miR-451b, hsa-miR-452-3p, hsa-miR-452-5p, hsa-miR-4520-3p, hsa-miR-4521, hsa-miR-4522, hsa-miR-4524a-3p, hsa-miR-4524a-5p, hsa-miR-4524b-3p, hsa-miR-4524b-5p, hsa-miR-4525, hsa-miR-4526, hsa-miR-4528, hsa-miR-4530, hsa-miR-4531, hsa-miR-4533, hsa-miR-4534, hsa-miR-4536-5p, hsa-miR-4537, hsa-miR-4538, hsa-miR-4539, hsa-miR-454-3p, hsa-miR-4540, hsa-miR-455-3p, hsa-miR-4632-5p,
hsa-miR-4634, hsa-miR-4635, hsa-miR-4637, hsa-miR-4638-3p, hsa-miR-4638-5p, hsa-miR-4639-3p, hsa-miR-4639-5p, hsa-miR-4640-3p, hsa-miR-4640-5p, hsa-miR-4641, hsa-miR-4642, hsa-miR-4643, hsa-miR-4644, hsa-miR-4645-3p, hsa-miR-4646-3p, hsa-miR-4646-5p, hsa-miR-4647, hsa-miR-4648, hsa-miR-4649-3p, hsa-miR-4650-3p, hsa-miR-4650-5p, hsa-miR-4651, hsa-miR-4652-3p, hsa-miR-4652-5p, hsa-miR-4653-3p,
hsa-miR-4653-5p, hsa-miR-4654, hsa-miR-4657, hsa-miR-4659a-3p, hsa-miR-4659b-3p, hsa-miR-466, hsa-miR-4660, hsa-miR-4662a-3p, hsa-miR-4662a-5p, hsa-miR-4662b, hsa-miR-4663, hsa-miR-4664-5p, hsa-miR-4665-5p, hsa-miR-4666a-3p, hsa-miR-4667-3p, hsa-miR-4668-3p, hsa-miR-4668-5p, hsa-miR-4669, hsa-miR-4670-3p, hsa-miR-4671-3p, hsa-miR-4674, hsa-miR-4676-3p, hsa-miR-4676-5p, hsa-miR-4677-3p, hsa-miR-4677-5p,
hsa-miR-4679, hsa-miR-4680-3p, hsa-miR-4680-5p, hsa-miR-4682, hsa-miR-4683, hsa-miR-4684-3p, hsa-miR-4684-5p, hsa-miR-4685-3p, hsa-miR-4686, hsa-miR-4687-3p, hsa-miR-4688, hsa-miR-4690-3p, hsa-miR-4691-3p, hsa-miR-4691-5p, hsa-miR-4692, hsa-miR-4693-3p, hsa-miR-4693-5p, hsa-miR-4694-3p, hsa-miR-4695-3p, hsa-miR-4695-5p, hsa-miR-4696, hsa-miR-4697-5p, hsa-miR-4698, hsa-miR-4699-3p, hsa-miR-4700-3p
